Organism: Homo sapiens
Source: Harmonizome dataset GeneRIF Biological Term Annotations
Set type: biological term
Association: gene-biological term associations from literature-supported statements describing functions of genes
Measurement: association by literature curation

Genes (19):
CD80, CD86, CLEC4C, HSPB1, IDO1, IDO2, IFNG, IL18, IL22, IMPACT, KMO, MRC1, NOTCH1, PRDM1, PTGS2, TDO2, TNF, WARS1, ZFP36

Set: indoleamine
